focal segmental glomerulosclerosis 7
Drosophila melanogaster, Alliance of Genome Resources disease annotations

A focal segmental glomerulosclerosis that has material basis in an autosomal dominant mutation of the PAX2 gene on chromosome 10q24.31.

Identifier: DOID:0111132
Synonyms: FSGS7
Parent terms: is a autosomal dominant disease; is a focal segmental glomerulosclerosis
Evidence codes: IEA electronic annotation

Associated genes (1):
- sv (shaven): implicated via orthology, IEA based on PAX2 (Hsa)
